Organism: Mus musculus
Source: miEAA, GO Annotations indirect mature

microRNAs (27):
- mmu-miR-124-3p
- mmu-miR-136-5p
- mmu-miR-181a-5p
- mmu-miR-1894-5p
- mmu-miR-19b-3p
- mmu-miR-26a-5p
- mmu-miR-297b-3p
- mmu-miR-3064-5p
- mmu-miR-3085-3p
- mmu-miR-3087-3p
- mmu-miR-3099-3p
- mmu-miR-3470a
- mmu-miR-3470b
- mmu-miR-3473c
- mmu-miR-3967
- mmu-miR-3971
- mmu-miR-466a-3p
- mmu-miR-466d-3p
- mmu-miR-466e-3p
- mmu-miR-466n-3p
- mmu-miR-467f
- mmu-miR-467g
- mmu-miR-501-3p
- mmu-miR-669f-3p
- mmu-miR-669m-3p
- mmu-miR-672-5p
- mmu-miR-692

microRNA set: sequestering of metal ion (GO:0051238)
